Disease: Hennekam syndrome
Species: Rattus norvegicus
Database: Alliance of Genome Resources disease annotations
Description: A lymphatic system disease characterized by he presence of intestinal lymphangiectasia, mental retardation, and characteristic facial anomalies. It is inherited in an autosomal recessive pattern. Most individuals with Hennekam syndrome have characteristic facial abnormalities, such as a flat face with accompanying puffy eyelids and hypertelorism; the nasal bridge is typically flat and the ears are typically small. Congenital extremity and genital lymphedema is present in most patients.
Identifier: DOID:0060366
Synonyms: generalized lymphatic dysplasia; Hennekam Lymphangiectasia Lymphedema Syndrome; Lymphangiectasies and lymphedema Hennekam type; lymphedema-lymphangiectasia-intellectual disability syndrome; lymphedem-lymphangiectasia-intellectual disability syndrome
Parent terms: is a syndrome; is a lymphedema; is a lymphatic system disease; is a Intestinal Lymphangiectasis; is a Craniofacial Abnormalities
Evidence codes: IEA electronic annotation

Associated genes (3):
- Adamts3 (ADAM metallopeptidase with thrombospondin type 1, motif 3): implicated via orthology, IEA based on ADAMTS3 (Hsa)
- Ccbe1 (collagen and calcium binding EGF domains 1): implicated via orthology, IEA based on CCBE1 (Hsa)
- Fat4 (FAT atypical cadherin 4): implicated via orthology, IEA based on FAT4 (Hsa)
